XKR4
Homo sapiens, miEAA, NPInter mature

microRNAs (24):
hsa-miR-4314, hsa-miR-4261, hsa-miR-501-3p, hsa-miR-26a-1-3p, hsa-miR-4292, hsa-miR-331-3p, hsa-miR-29c-3p, hsa-miR-4313, hsa-miR-412-3p, hsa-miR-129-1-3p, hsa-miR-26a-2-3p, hsa-miR-502-3p, hsa-miR-494-3p, hsa-miR-431-3p, hsa-miR-320e, hsa-miR-875-3p, hsa-miR-129-2-3p, hsa-miR-29a-3p, hsa-miR-26b-3p, hsa-miR-3160-3p, hsa-miR-29b-2-5p, hsa-miR-130b-3p, hsa-miR-145-3p, hsa-miR-661
